Curated Gene Ontology annotations of one organism
Evidence codes: ISS sequence or structural similarity

mitochondrial inner membrane (cellular component, GO:0005743)
- mt-co1 (Cytochrome c oxidase subunit 1): located in, ISS
- mt-cyb (Cytochrome b): located in, ISS
- mt-co2 (Cytochrome c oxidase subunit 2): located in, ISS

respiratory chain complex IV (cellular component, GO:0045277)
- mt-co1: part of, ISS
- mt-co2: part of, ISS

cytochrome-c oxidase activity (molecular function, GO:0004129)
- mt-co1: enables, ISS
- mt-co2: enables, ISS

Organism: Atractosteus spatula
